# Elevated urine glucose tetrasaccharide level

Organism: Homo sapiens
Source: Human Phenotype Ontology gene annotations

The amount of glucose tetrasaccharide in the urine, normalized for urine concentration, is above the upper limit of normal.

Genes with this phenotype in their diseases (1):
- GAA (alpha glucosidase): glycogen storage disease II (OMIM:232300)

Identifier: HP:6001008
Parent terms: is a Oligosacchariduria
